fatty acid 2-hydroxylase activity
Macaca mulatta, Gene Ontology annotations

Catalysis of the hydroxylation of the C-2 position in a fatty acid. The 2-hydroxylation may occur on free fatty acids or within the fatty acyl chain of a sphingolipid.

Identifier: GO:0080132
Synonyms: fatty acid alpha-hydroxylase activity
Parent terms: is a oxidoreductase activity, acting on paired donors, with incorporation or reduction of molecular oxygen, another compound as one donor, and incorporation of one atom of oxygen
Child terms with annotated genes: free fatty acid 2-hydroxylase activity (1); 4-hydroxysphinganine ceramide fatty acyl 2-hydroxylase activity (1)
Aspect: molecular function
Evidence codes: IBA biological aspect of ancestor; IEA electronic annotation

Genes annotated directly (1):
- FA2H (fatty acid 2-hydroxylase): enables, IBA; IEA
